Organism: Drosophila melanogaster
Source: FlyBase gene groups

Rna polymerase i (RNAPI) (13):
Polr2L, Polr2H, Polr2E, Polr1H, Polr1E, Polr1D, Polr1F, Polr2K, Polr1C, Polr2F, CG11076, Polr1B, Polr1A

Rna polymerase iii (RNAPIII) (17):
Polr2K Polr3A Polr2F Polr3F Polr3G Polr3H Polr3C Polr1D Polr3E Polr3B Polr3I Polr2H Polr3K Polr3D Polr2L Polr1C Polr2E

Rna polymerase ii (RNAPII) (13):
- Polr2A (RNA polymerase II subunit A)
- Polr2B (RNA polymerase II subunit B)
- Polr2C (RNA polymerase II subunit C)
- Polr2D (RNA polymerase II subunit D)
- Polr2E (RNA polymerase II, I and III subunit E)
- Polr2F (RNA polymerase II, I and III subunit F)
- Polr2G (RNA polymerase II subunit G)
- Polr2H (RNA polymerase II, I and III subunit H)
- Polr2I (RNA polymerase II subunit I)
- Polr2J (RNA polymerase II subunit J)
- Polr2K (RNA polymerase II, I and III subunit K)
- Polr2L (RNA polymerase II, I and III subunit L)
- Polr2M (RNA polymerase II subunit M)

Mitochondrial rna polymerases (RNAPOL-M) (1):
PolrMT

Gene group: Rna polymerases (RNAP)
Identifier: FBgg0001646
Child terms with annotated genes: Rna polymerase i (RNAPI) (13); Rna polymerase iii (RNAPIII) (17); Rna polymerase ii (RNAPII) (13); Mitochondrial rna polymerases (RNAPOL-M) (1)
